# utilization of nitrogen source: decreased (proline)

Organism: Candida albicans SC5314
Source: Candida Genome Database phenotype annotations

Genes whose perturbation gives this phenotype (2):
- PUT3 (Put3p): null, homozygous diploid, classical genetics PMID:29242833
- ARG83 (Arg83p): null, homozygous diploid, systematic mutation set, strongly decreased PMID:20041210

Parent terms: is a utilization of nitrogen source: decreased
